Transcription factor: PAX7 (paired box 7)
Species: Homo sapiens
Database: ChEA3 tissue library, upper GI
Content: genes co-expressed with the factor in samples of this tissue

Co-expressed genes (300):
EGFR, SUMF2, SSTR5, SCD, VAX2, TEX19, RP11-146E13.5, NEK2P4, HOXD11, COL17A1, EMX1, HMX1, SLC9A3P2, RP5-961K14.1, GJA3, RP11-989E6.13, SLC25A5P5, GEMIN8P4, DUSP5P1, RP11-5P18.10, TLX1, RP11-262H14.5, CDC25B, HOXD12, ABHD17AP4,
ALX4, C1QL4, KRT9, TSSK6, KRT74, DEFB126, ULBP3, ALG1L6P, FOXM1, OR7C2, TIGD3, XRCC6P2, MTX1LP, YWHAZP2, HOXC13, AC018641.7, POTEF, HOXC10, AL021546.6, PSPHP1, LHX3, PADI3, HOXD13, ITGA6, CCDC187,
EN1, FAM53A, ANXA2P1, RP3-323B6.1, WNT3A, RP11-603B24.2, HNRNPA3P10, SLC7A5, CDH3, IQCJ-SCHIP1, ISG15, SRP9P1, PPIAP9, YBX1P2, KCNJ5-AS1, SSU72L5, PKM, RANP1, PDIA3, AJUBA, SLC3A2, CCT5, HNRNPA3P12, SAPCD2, MYBL2,
B4GALT5, CRYBB2, HNRNPA1P26, FIBCD1, AHCY, MYOF, YWHAG, ESPNL, CHCHD2, POLD2P1, RP11-540B6.2, KCNH4, RP11-500M8.7, RP4-641G12.4, WNT7B, CTC-308K20.3, PLK1, BTBD16, GTF2IP5, H2BW1, RP11-61N20.3, INHA, EIF5A, SSU72L2, HDGF,
SCDP1, TAS2R38, LMNB1, HOXC9, KLK14, EIF4H, PRNP, SETP14, ARTN, OAS3, ZNF572, EEF1A1P16, XRCC6, CCT6A, CTD-2033A16.2, KRT8P14, HMGA1P8, IFNL1, VAV2, VOPP1, HNRNPA1P59, PSPH, PFN1, WNT10A, IRX2-DT,
FAM201B, ST13P4, GOT2, GAPDHP65, RP11-244F12.1, HSPE1P3, LY6E, SNRPFP1, NUP210, CSE1L, TVP23C-CDRT4, RP11-216L13.21, YWHAZP4, MTSS2, LAMA5, NUTM2F, TPX2, YBX1, FASN, AC078899.1, TSSK5P, MCM7, RP11-274B21.4, G6PD, PSAT1,
ANKRD63, ALPP, RPL8, RANGAP1, NCAPD2, EIF5AP4, SHMT2, MMP14, RPSAP76, NECAB2, ATP1A1, RP11-571M6.15, PSME2P2, RP11-434D2.11, VN1R20P, ELF4, PRPS1P2, KRT8P13, EIF4A1P7, HNRNPA1P8, GAPDHP58, GAPDHP38, IRAK1, AARS1, PKDREJ,
UBQLN4P1, GARS1, RP11-630I5.1, ALPG, XRCC6P5, FSCN1, ANXA8, TMED10P2, BNIP3P11, OXCT2, SAR1AP1, RPL7AP58, ANLN, ITGB4, SLC7A8, CAPN1, HSPE1-MOB4, RP11-293I14.2, CHCHD2P8, VSX2, HK2P1, RCC2, HTR6, CEP55, CCT5P2,
POM121, ZNF488, SLC25A5, BNC1, FERMT1, VSTM5, RANP6, YWHAZ, KPNA2, RP11-458F8.1, KRT8P48, RP11-390G14.1, ACTL8, RP11-565P22.6, TPI1P2, DARS2, AC090945.1, MSN, RPN2, MARS1, ATOH7, XPOT, HNRNPKP1, LPCAT1, HOXD9,
TRIB3, RPL9P29, ASS1, RPS2P5, NONO, RP11-343C2.11, AC005336.4, ARF3, UGT1A6, KLK6, PPP1R26, RPL4P1, SH2D2A, LGALS3BP, ACTBP1, TBL1Y, CS, NSUN2, NUP188, GPC1, PXN, GOLGA8K, NRG1, RPL7A, RP11-108O10.8,
GAPDHP69, PCNPP1, RP4-734P14.4, WARS1, ACTG1P11, ACTG1P2, WNT8B, COL6A4P1, CTD-3074O7.11, GAPDH, ADAR, RFWD3, CTB-52I2.4, HSPD1P5, HNRNPA1P28, KRT5, UGT1A3, UCN2, POTEKP, RP11-815J4.7, PDLIM1, CCT3, ADGRG1, ST13P13, SCRN1,
KRT8P18, PABPC1, BST2, RP11-550F7.1, LAPTM4B, KLK9, NAP1L4P2, SF3B3, SPANXA1, SPANXA2, HSPD1, SPANXC, KRT8P7, EEF1A2, HNRNPA3P1, EIF3B, RP11-493L12.6, CYB5B, SUPT16H, RPL13P, EIF4A1P10, CAV1, TPD52L2, GABRD, SNRPB
